Organism: Rattus norvegicus
Source: miEAA, Cellular miRNAome Highly expressed mature

microRNAs (7):
- rno-let-7f-5p
- rno-miR-103-3p
- rno-let-7i-5p
- rno-let-7b-5p
- rno-let-7c-5p
- rno-miR-140-3p
- rno-let-7g-5p

microRNA set: Highly expressed in B cell naive
